Relations of Homo sapiens CYBC1 in MSigDB transcription factor motif sets, through Pathway Commons

CYBC1 has its expression controlled by PAX4.